# PD233158

Organism: Homo sapiens
Source: Probes & Drugs

Targets (8):
- CYP1A2 (cytochrome P450 family 1 subfamily A member 2): biochemical pActivity 4.85
- CYP2C19 (cytochrome P450 family 2 subfamily C member 19): biochemical pActivity 4.8
- CYP3A4 (cytochrome P450 family 3 subfamily A member 4): biochemical pActivity 4.75
- FTL (ferritin light chain): biochemical pActivity 4.7
- HPGD (15-hydroxyprostaglandin dehydrogenase): biochemical pActivity 4.8
- LMNA (lamin A/C): biochemical pActivity 4.8
- MAPT (microtubule associated protein tau): biochemical pActivity 4.65
- TGR: biochemical pActivity 4.25
